# ICD10:E754

Organism: Homo sapiens
Source: DISEASES (Jensen lab), knowledge channel; confidence from 1 to 5

Genes annotated directly: confidence 5, MedlinePlus | confidence 4, UniProtKB-KW (9):
CLN3 CLN5 CLN6 CLN8 CTSD DNAJC5 GRN MFSD8 PPT1

Genes annotated directly: confidence 4, UniProtKB-KW (5):
- ATP13A2 (ATPase cation transporting 13A2)
- CLCN6 (Cl-/H+ antiporter 6)
- CTSF (cathepsin F)
- KCTD7 (potassium channel tetramerization domain containing 7)
- TPP1 (tripeptidyl peptidase 1)
